Organism: Homo sapiens
Source: DisGeNET, all sources
Class: Neoplastic Process

Score 0.1 to 0.3 (5):
- AR (androgen receptor)
- BRCA1 (BRCA1 DNA repair associated)
- CYP19A1 (cytochrome P450 family 19 subfamily A member 1)
- ERBB2 (erb-b2 receptor tyrosine kinase 2)
- ESR1 (estrogen receptor 1)

Score below 0.1, mostly text-mined (351):
PIK3CA, PIK3CB, PIK3CD, PIK3CG, CDK4, PGR, CXCL8, BRCA2, CD44, IGF1, TP53, NOS2, AHR, CTNNB1, E2F1, MTOR, GPER1, NR3C1, IL6, LEP, LOX, PPARG, ST8SIA1, CD24, AKT1,
ALDH1A1, AREG, CCND1, BMP6, CDKN2A, CYP1A1, CYP1B1, EGF, EGFR, FGF1, FGFR2, FOXM1, GSTP1, FOXA1, HSP90AB1, IFNA1, IFNA13, IGF1R, IRS1, ITGB3, EPCAM, MXD1, MAP3K11, MT-CO2, MUC1,
MYC, OSM, MAPK1, MAPK3, MAP2K1, PRL, RET, RNU1-4, SLC5A5, SOX2, ST14, STAT3, TERT, TFF3, VEGFA, ZNF217, NCOA3, MAD1L1, RIPK1, HDAC6, HOXB13, RAB31, WBP2, SPDEF, PELP1,
RPS6KA6, MASTL, MIR191, ACTB, JAG1, NR0B1, ALCAM, ANGPT2, ARNT, ARSA, ATF4, ATM, BCL2, BMP7, KLF5, CALM2, RUNX1, CDH1, CDX2, CETP, CCR7, COL1A1, COMT, CREBBP, CRH,
CRHR1, CRHR2, CRK, CRY2, MAPK14, CTSD, CYP17A1, CYP24A1, DAB2, DDB2, AKR1C1, CYB5R3, DYNC1H1, DUSP4, DUSP7, E2F4, TYMP, ECT2, ELAVL2, EP300, EPAS1, EPHB2, EPRS1, ERBB3, ESRRG,
ETS1, MECOM, EZH2, FGF2, FGFR1, FKBP4, FOXC1, FLOT2, FLT1, CENPI, NR5A2, FYN, GATA3, GHR, GHRH, GJB2, GLB1, GLI1, GLS, GRB2, GRN, CXCL1, GSK3B, HOXC10, AGFG1,
HSD17B1, HSF1, HSPA5, HSP90AA1, IFNB1, IGF2R, CCN1, IL17A, INCENP, IDO1, INHBB, CD82, KDR, STMN1, LGALS3BP, LHCGR, MAPT, MDM2, MDM4, MAP3K1, MGMT, MGP, MMP14, MSN, MT1E,
MT1L, NEUROD1, NF2, NFIB, NNAT, OCA2, TNFRSF11B, P2RX5, PRDX1, PBX1, PCNA, PDE4D, PDGFRB, SLC25A3, PIP, PKM, PLAT, PLCD1, SEPTIN4, PON1, POU5F1, PRNP, PSG1, PTEN, PTGS2,
PTHLH, PTK6, PTPRA, PVR, PXN, RAB27B, PLAAT4, RBBP8, REG1A, RPS6KA3, RRM2, S100A7, S100B, CCL2, SDC2, SRSF6, SHMT2, SIPA1, SP1, SPP1, STAT1, STAT5A, STAT5B, TARBP2, TCF4,
TGFBR2, TK1, TLR4, TNF, TP53BP1, TPT1, TSC1, TWIST1, TXNRD1, VDR, VIM, CXCR4, DEK, AIMP2, PSCA, FOSL1, USP9X, TNFSF11, S1PR4, TNFSF10, TNFRSF11A, CCN5, SPHK1, CLIC3, S1PR2,
TRIP10, GRAP2, ABCG2, RASAL2, ADAMTS2, IKBKE, DCAF1, HDAC9, SCO2, PTPRU, PPIF, DLC1, YAP1, TADA3, LAMTOR5, AGR2, AHSA1, KDM5B, KIF2C, RIPK3, ADRM1, PADI2, DCTN3, CHP1, PHB2,
RRAS2, PHLDA1, ANKLE2, WDR43, JMJD6, WWC1, WDR7, SIRT1, RIGI, TRIM29, RNF19A, POLDIP2, GREM1, AGO2, TOX3, RGCC, CD274, PSAT1, SOCS7, G0S2, CXXC5, ACSL5, PRKAG3, FXYD5, PPIL3,
TLR9, UGT1A1, ESRP1, TRMT61B, TRPV6, PARVA, SPHK2, EMSY, CIP2A, TP53INP2, GAS5, FKBPL, ROBO3, E2F8, CCDC170, CLPTM1L, CDT1, KIF18A, RPAIN, UBASH3B, CRB3, ANIB1, SLCO6A1, FBXL22, PKD1P1,
GSTK1, EEIG1, LINC00511, MIR148A, MIR152, MIR155, MIR18A, MIR184, MIR193A, MIR195, MIR196A1, MIR206, MIR21, MIR29B1, MIR29B2, MIR34B, MIR335, MIR378A, MIR500A, POU5F1P3, POU5F1P4, PRB2, MAPT-AS1, LINC02210-CRHR1, MTCO2P12,
H3P10

Disease: estrogen receptor-negative breast cancer
UMLS: C4733092
